Organism: Homo sapiens
Source: Harmonizome dataset CCLE Cell Line Gene CNV Profiles
Set type: cell line
Association: gene-cell line associations by copy number variation of gene across cell lines
Measurement: copy number variation by microarray

High copy number (143):
NBPF11, CDH10, SLC35F4, LINC01014, NAALADL2, D2HGDH, GAL3ST2, COLEC10, MIR511, ZNHIT3, BNC2, FOLR3, FOLR1, INPPL1, PHOX2A, FOLR2, LAMTOR1, ANAPC15, CLPB, MRC1, LRTOMT, MIR3165, IL18BP, RNF121, NUMA1,
RBFOX3, LOC100129216, DEFB108B, FAM86C1P, LINC01012, RFNG, MYADML2, NOTUM, STRA13, ASPSCR1, SIRT7, MAFG-AS1, MAFG, PYCR1, NPB, PCYT2, NPTX1, BAIAP2, CEP131, NDUFAF8, TEPSIN, LOC100133315, P4HB, ARHGDIA, ALYREF,
MIR4730, ENDOV, PPP1R27, MCRIP1, GCGR, FASN, RAC3, DCXR, LRRC45, GPS1, DUS1L, CHMP6, BAIAP2-DT, ANAPC11, MIR1250, MIR657, MIR3065, MIR338, TMEM105, LINC00482, SLC38A10, SLC25A10, MRPL12, MIR3186, SGSH,
SLC26A11, LOC100294362, RNF213, MIR4740, ARL16, HGS, OXLD1, PDE6G, CCDC137, TSPAN10, ACTG1, NPLOC4, DLG2, GAA, EIF4A3, FSCN2, FAAP100, MIR4739, CARD14, ENPP7, CCDC57, KRTAP5-8, KRTAP5-7, CBX2, CBX8,
PIK3R3, NADSYN1, KRTAP5-11, KRTAP5-10, KRTAP5-9, CBX4, SLC16A3, DHCR7, FLJ42102, CCDC40, ARHGEF35, PVALEF, LRRC37A3, SCARNA16, SNHG20, MIR4316, LOC100507351, TRIM47, TRIM65, MRPL38, UNC13D, WBP2, TBC1D16, PTCH1, FLJ45079,
FBF1, MGAT5B, SPHK1, UBALD2, NUP85, MIR636, METTL23, SRSF2, CDK3, OR4F4, ZACN, EXOC7, PRPSAP1, RNF157-AS1, MRPS7, GGA3, MIF4GD, LOC100287042

Low copy number (104):
- GRWD1 (glutamate rich WD repeat containing 1)
- GRIN2D (glutamate ionotropic receptor NMDA type subunit 2D)
- FGGY (FGGY carbohydrate kinase domain containing)
- SSX6P (SSX family member 6, pseudogene)
- ZNF630 (zinc finger protein 630)
- SCLT1 (sodium channel and clathrin linker 1)
- LOC729737 (uncharacterized LOC729737)
- DIO2-AS1 (DIO2 antisense RNA 1)
- SMARCA2 (SWI/SNF related BAF chromatin remodeling complex subunit ATPase 2)
- GBP3 (guanylate binding protein 3)
- TBC1D5 (TBC1 domain family member 5)
- TEK (TEK receptor tyrosine kinase)
- PID1 (phosphotyrosine interaction domain containing 1)
- ACACA (acetyl-CoA carboxylase alpha)
- TOP6BL (TOP6B like initiator of meiotic double strand breaks)
- RCE1 (Ras converting CAAX endopeptidase 1)
- LRFN4 (leucine rich repeat and fibronectin type III domain containing 4)
- SLC29A2 (solute carrier family 29 member 2)
- RIN1 (Ras and Rab interactor 1)
- B3GNT1
- BRMS1 (BRMS1 transcriptional repressor and anoikis regulator)
- CD248 (CD248 molecule)
- SSH3 (slingshot protein phosphatase 3)
- ANKRD13D (ankyrin repeat domain 13D)
- NDUFV1 (NADH:ubiquinone oxidoreductase core subunit V1)
- DOC2GP (double C2 domain gamma, pseudogene)
- NUDT8 (nudix hydrolase 8)
- ACY3 (aminoacylase 3)
- TBX10 (T-box transcription factor 10)
- GSTP1 (glutathione S-transferase pi 1)
- GPR152 (G protein-coupled receptor 152)
- RPS6KB2 (ribosomal protein S6 kinase B2)
- TMEM134 (transmembrane protein 134)
- CDK2AP2 (cyclin dependent kinase 2 associated protein 2)
- CABP4 (calcium binding protein 4)
- PTPRCAP (protein tyrosine phosphatase receptor type C associated protein)
- CORO1B (coronin 1B)
- CABP2 (calcium binding protein 2)
- CARNS1 (carnosine synthase 1)
- ACTN3 (actinin alpha 3)
- RBM14 (RNA binding motif protein 14)
- CCDC87 (coiled-coil domain containing 87)
- CCS (copper chaperone for superoxide dismutase)
- ZDHHC24 (zDHHC palmitoyltransferase 24)
- ALDH3B2 (aldehyde dehydrogenase 3 family member B2)
- RBM4B (RNA binding motif protein 4B)
- RBM4 (RNA binding motif protein 4)
- RBM14-RBM4 (RBM14-RBM4 readthrough)
- SPTBN2 (spectrin beta, non-erythrocytic 2)
- TBC1D10C (TBC1 domain family member 10C)
- RAD9A (RAD9 checkpoint clamp component A)
- PPP1CA (protein phosphatase 1 catalytic subunit alpha)
- CLCF1 (cardiotrophin like cytokine factor 1)
- BBS1 (Bardet-Biedl syndrome 1)
- NPAS4 (neuronal PAS domain protein 4)
- CNIH2 (cornichon family AMPA receptor auxiliary protein 2)
- YIF1A (Yip1 interacting factor homolog A, membrane trafficking protein)
- C11orf86 (chromosome 11 open reading frame 86)
- TMEM151A (transmembrane protein 151A)
- PACS1 (phosphofurin acidic cluster sorting protein 1)
- PC (pyruvate carboxylase)
- RAB1B (RAB1B, member RAS oncogene family)
- KLC2 (kinesin light chain 2)
- CST6 (cystatin E/M)
- CATSPER1 (cation channel sperm associated 1)
- SF3B2 (splicing factor 3b subunit 2)
- GAL3ST3 (galactose-3-O-sulfotransferase 3)
- BANF1 (barrier to autointegration nuclear assembly factor 1)
- EIF1AD (eukaryotic translation initiation factor 1A domain containing)
- KDM2A (lysine demethylase 2A)
- GRK2 (G protein-coupled receptor kinase 2)
- AIP (AHR interacting HSP90 co-chaperone)
- PITPNM1 (phosphatidylinositol transfer protein membrane associated 1)
- PELI3 (pellino E3 ubiquitin protein ligase family member 3)
- MRPL11 (mitochondrial ribosomal protein L11)
- POLD4 (DNA polymerase delta 4, accessory subunit)
- DPP3 (dipeptidyl peptidase 3)
- RHOD (ras homolog family member D)
- SART1 (spliceosome associated factor 1, recruiter of U4/U6.U5 tri-snRNP)
- CTSF (cathepsin F)
- KAT5 (lysine acetyltransferase 5)
- RNASEH2C (ribonuclease H2 subunit C)
- AP5B1 (adaptor related protein complex 5 subunit beta 1)
- TSGA10IP (testis specific 10 interacting protein)
- DACH2 (dachshund family transcription factor 2)
- SYT12 (synaptotagmin 12)
- REXO6P (RNA exonuclease 6, pseudogene)
- SNX32 (sorting nexin 32)
- C11orf68 (chromosome 11 open reading frame 68)
- DRAP1 (DR1 associated protein 1)
- CTSW (cathepsin W)
- CCDC85B (coiled-coil domain containing 85B)
- FIBP (FGF1 intracellular binding protein)
- FOSL1 (FOS like 1, AP-1 transcription factor subunit)
- C11orf24 (chromosome 11 open reading frame 24)
- PCDH11Y (protocadherin 11 Y-linked)
- MUS81 (MUS81 structure-specific endonuclease subunit)
- KCNK7 (potassium two pore domain channel subfamily K member 7)
- SPACA5 (sperm acrosome associated 5)
- SPACA5B (sperm acrosome associated 5B)
- LOC100130987 (uncharacterized LOC100130987)
- C9orf72 (C9orf72-SMCR8 complex subunit)
- IFNK (interferon kappa)
- LRRC19 (leucine rich repeat containing 19)

Gene set: SKMEL5
Human caucasian skin melanoma cell line; established from a 24 year old Caucasian female. Derived from: axillary node. (BRENDA Tissue and Enzyme Source Ontology, BTO_0002134)
